# PMC8185471-mmc7.xlsx-DEGs-SOX15 peaks-Day 6 SOX15- - Upregulated And Downregulated Genes Nearby SOX15 CUT Tag Top 10K Peaks Related To Figure6 SOX15

Organism: Homo sapiens
Source: Enrichr library Rummagene transcription factors
Set type: gene sets mined from supplementary tables of open-access papers
Resource: https://rummagene.com/

Genes (599):
ABHD16A, ABHD2, ABL1, ABLIM1, ACER3, ACKR3, ACO1, ACOT7, ACSS2, ADAM10, ADAM19, ADAMTS10, ADAMTS18, ADAMTS7, ADAMTS9, ADCY5, ADGRG6, ADGRL2, ADORA1, ADTRP, AGPAT3, AKR1C1, AKR1C2, AKR1C3, AKR1C4,
ALPK3, AMOT, ANGPTL2, ANK3, ANKMY2, ANKRD13B, ANKRD50, ANP32E, ANXA4, ANXA5, APLNR, ARHGAP21, ARHGEF10L, ARHGEF19, ARL2BP, ARL6IP6, ARMC9, ARSA, ART5, ASS1, ATF3, ATOSA, ATP2B1, ATP2B4, ATP6V0A4,
ATP6V1G1, ATP7B, ATXN7L3B, AUTS2, AVPI1, AZIN2, B4GALNT4, BAG3, BAMBI, BARX1, BASP1, BCAT1, BICRA, BZW2, CA14, CA5B, CACNA2D3, CACNG4, CACNG7, CADM1, CADM2, CADM3, CALB2, CAMSAP1, CCDC149,
CCDC171, CCDC92, CCN2, CCN4, CCND3, CCNG2, CCNI, CD200, CD82, CD99L2, CDC42, CDK1, CDK14, CDR2, CEMIP2, CERS5, CFAP36, CGNL1, CHST1, CHSY1, CITED2, CITED4, CLIP4, CNIH3, CNKSR3,
CNTN1, CNTN4, COL22A1, COL4A1, COL4A2, COL5A1, COLGALT1, COMMD9, CPEB4, CRADD, CREG1, CREG2, CSGALNACT1, CTIF, CTNNA1, CTNNBIP1, CTNND2, CTSB, CTSL, CTSV, CUEDC1, CYB5R1, CYB5R2, CYBRD1, CYP1A1,
CYP2R1, DAD1, DAPK2, DAZAP2, DEPTOR, DKK1, DKK3, DLGAP4, DNAH10, DNAJB1, DNAJC1, DNASE1L3, DPYSL3, DPYSL4, DSE, DTX4, DUSP1, DUSP12, DYRK1B, DZIP1L, EBF4, EBPL, EEPD1, EFHD2, EHD1,
EHD2, EIF1B, ELFN1, EMP2, ENPP2, EPB41L1, EPB41L5, EPCAM, EPHA7, EPHB1, ESD, ETS1, ETV1, EVA1A, EVI5L, EVL, EXT1, FAH, FAM107B, FAM110A, FAM162B, FAM3C, FAM89A, FBLN1, FGFR1,
FGFR2, FILIP1L, FLRT2, FLYWCH2, FOS, FOXO6, FSCN1, FSTL3, FSTL5, FZD1, FZD2, GADD45A, GADD45G, GADL1, GALNT12, GALNT18, GALNT5, GAS7, GATA4, GCH1, GDE1, GJA1, GLCE, GLI3, GLO1,
GLS, GLT1D1, GLUL, GM2A, GOLM2, GOLT1A, GPC4, GPM6B, GPR157, GPR161, GPX7, GRB2, GREB1L, GREM2, GRHL3, GSN, GSTA1, GSTA2, GSTA3, GSTA5, H2AC18, H2AC19, H2AC25, HAPLN1, HCK,
HDAC9, HDLBP, HEBP2, HEG1, HNF1B, HNRNPA0, HOMER3, HPN, HSD11B2, HSPA1B, HSPA2, HTATIP2, ID3, IER2, IER5L, IFT57, IGBP1, IGBP1C, IL10RA, IL10RB, IL13RA1, INHBB, IRAG1, IRF6, ITGB4,
JCAD, JUN, KALRN, KANK1, KCMF1, KCNG1, KCNK12, KCNMA1, KCNN2, KDM6B, KDR, KHDRBS1, KIF21B, KIFAP3, KIFC3, KLRB1, KRT8, L3HYPDH, LAMA4, LAMC2, LEPROT, LGR6, LIMCH1, LLGL2, LMBR1L,
LMBRD1, LMNA, LNX1, LRAT, LRP3, LRRN3, LTBP4, LTBR, LYN, LYPD6B, MAFB, MAGED1, MAGI3, MAML3, MAP3K11, MAPK4, MBD2, MBNL2, MCF2L, MDGA2, MED12, MED19, MEIS2, MEIS3, MEIS3P1,
MEIS3P2, MERTK, MGST3, MICAL2, MMD, MORC4, MORF4L2, MPZL1, MRAP2, MRGPRX2, MRGPRX3, MRPS6, MRTFA, MS4A6A, MS4A6E, MSI1, MYH10, MYL12A, MYL12B, MYLIP, MYLK3, MYO5B, MYOF, N4BP2L1, NAB1,
NAV2, NCOA4, NEDD4L, NEDD9, NEK6, NET1, NEU1, NF2, NHSL2, NIBAN2, NKAIN1, NMNAT2, NPC2, NRIP1, NRP1, NRP2, NUAK1, NUAK2, OAT, OBI1, OC90, OCA2, OLFM3, OLFML2A, ONECUT1,
ORAI2, OS9, OTP, OVOL2, P3H4, PACS1, PALLD, PALM2AKAP2, PAM, PAMR1, PAPPA, PAPSS2, PAQR8, PARVB, PAWR, PCDH17, PCDHAC2, PCLAF, PCOLCE2, PDE4A, PDE4B, PDGFB, PDGFRA, PDIA5, PDZD8,
PEA15, PFKFB4, PGK1, PGM2L1, PHACTR1, PHACTR2, PITX2, PKDCC, PKN1, PKP1, PLA2G2A, PLAUR, PLCB4, PLEKHB1, PLEKHG5, PLEKHG6, PLPP3, PLTP, PLXNA4, PMFBP1, PMM1, PNPLA8, PNRC1, PODXL, PODXL2,
POLR1D, POMC, POSTN, PPARG, PPFIBP2, PPP1R15A, PRCP, PRICKLE1, PRKD1, PRPH, PRTG, PSD4, PSPC1, PSTPIP2, PTPRU, PTX3, PXDC1, QPCT, RAB37, RAB4B, RABGAP1, RAD23B, RALBP1, RALY, RAP1GAP,
RBCK1, RBFOX1, RBFOX2, RCAN3, RCN2, RELN, RGS2, RGS5, RGS6, RHBG, RHOB, RHOBTB3, RNASE1, RNF144B, RPIA, RPL37A, RPL37AP8, RRAGB, RRAS, RRBP1, RSU1, RTL8A, RTL8B, RTL8C, RTN4,
RUNX1, RUNX1T1, S100A11, SCARA3, SCMH1, SCOC, SCP2, SCUBE3, SDCBP2, SEC24D, SELENOK, SEMA3C, SEMA3E, SEMA4F, SEPTIN7, SERF2, SERTAD2, SESN3, SETD7, SETMAR, SGCG, SH3BP5, SHF, SHISAL2B, SHROOM4,
SIPA1L1, SLC22A23, SLC25A4, SLC2A1, SLC2A8, SLC30A1, SLC34A2, SLC35C1, SLC35E4, SLC41A3, SLC47A1, SLC47A2, SLCO2A1, SLFN5, SMAD4, SMAD7, SMARCA2, SMDT1, SMIM32, SND1, SOAT1, SORBS2, SORD, SORT1, SOX11,
SOX13, SOX5, SOX9, SPARC, SPATS2L, SPHK2, SPTLC3, SRP14, ST3GAL4, ST3GAL6, ST7, ST8SIA2, STARD13, STARD3NL, STK10, STX5, STXBP6, SULF1, SYNDIG1, SYNE1, TAGLN2, TBC1D9, TBCA, TBX3, TC2N,
TCAF1, TCF4, TCF7L1, TCF7L2, TCTN3, TEK, TFRC, TGFBRAP1, TGM2, THBD, TINAGL1, TLE2, TM2D2, TMCC1, TMEM132E, TMEM178A, TMEM229B, TMEM243, TMEM59, TMEM63C, TMEM64, TMEM98, TMTC2, TNFAIP8, TNFRSF11A,
TNFRSF19, TP53BP2, TPGS1, TPGS2, TRABD2B, TRAFD1, TRERF1, TRMT9B, TSC22D3, TSGA10IP, TSPAN12, TSPAN13, TSPAN3, TSPEAR, TTC29, TUBA1A, TUBB2A, TUFT1, TXNIP, UBE2H, UBL3, UNC13C, UST, UTS2R, VAPA,
VCAN, VGLL4, VOPP1, VPS26C, VPS35, VSTM5, VWC2, VWF, WASF1, WASF3, WIPI1, WNT2, WNT7A, XPNPEP1, YPEL5, ZCCHC12, ZCCHC18, ZFAND3, ZIC4, ZNF219, ZNF22, ZNF362, ZNF395, ZNF423

Study: PMC8185471
